SNX14 (Homo sapiens): relations recorded in curated interaction databases

SNX14 interacts with ABCA2 (BioGRID) [PMID 33961781]; AGRN (BioGRID) [PMID 29872149]; ANKRD9 (BioGRID) [PMID 33961781]; APEX1 (BioGRID) [PMID 28986522]; ATL3 (IntAct/BioGRID) [PMID 26496610]; ATP1A3 (BioGRID) [PMID 33961781]; AVPR1B (BioGRID) [PMID 33961781]; C3AR1 (IntAct/BioGRID) [PMID 28514442, 33961781]; C3orf52 (BioGRID) [PMID 33961781]; CHRNA7 (BioGRID) [PMID 33961781]; CHRNA9 (IntAct/BioGRID) [PMID 26186194, 28514442, 33961781]; CMTM5 (BioGRID) [PMID 33961781]; CNGA3 (IntAct/BioGRID) [PMID 28514442, 33961781]; CXCR4 (BioGRID) [PMID 33961781]; CYP19A1 (BioGRID) [PMID 33961781]; CYP51A1 (BioGRID) [PMID 35271311]; DCST1 (BioGRID) [PMID 33961781]; EDAR (BioGRID) [PMID 33961781]; FSHR (IntAct/BioGRID) [PMID 28514442]; GPR182 (BioGRID) [PMID 33961781]; HNF1A (BioGRID) [PMID 18160415]; HRAS (BioGRID) [PMID 30655611]; IFITM3 (BioGRID) [PMID 33961781]; IPPK (IntAct/BioGRID) [PMID 28514442, 33961781]; IQCF1 (BioGRID) [PMID 26186194, 33961781].
SNX14 interacts with KCNA2 (BioGRID) [PMID 33961781]; LPAR1 (BioGRID) [PMID 33961781]; MARCHF4 (BioGRID) [PMID 33961781]; MCOLN3 (IntAct/BioGRID) [PMID 26186194, 28514442, 33961781]; MS4A15 (BioGRID) [PMID 33961781]; NKAIN1 (BioGRID) [PMID 33961781]; NXF1 (BioGRID) [PMID 22658674]; OR10H1 (BioGRID) [PMID 33961781]; OR10H2 (BioGRID) [PMID 33961781]; OR1M1 (BioGRID) [PMID 33961781]; PCDHGA5 (IntAct/BioGRID) [PMID 28514442, 33961781]; PCDHGC4 (BioGRID) [PMID 33961781]; PIGH (BioGRID) [PMID 33961781]; PMEL (IntAct/BioGRID) [PMID 28514442]; PTGIR (IntAct/BioGRID) [PMID 28514442]; RAB7A (BioGRID) [PMID 34432599]; RAB9A (BioGRID) [PMID 34079125]; SHMT2 (BioGRID) [PMID 22658674]; SIGLECL1 (IntAct/BioGRID) [PMID 28514442, 33961781]; SLC17A2 (IntAct/BioGRID) [PMID 28514442, 33961781]; SLC4A8 (IntAct/BioGRID) [PMID 28514442, 33961781]; SNX13 (BioGRID) [PMID 33961781]; TEX264 (IntAct/BioGRID) [PMID 26186194, 28514442, 33961781]; TGOLN2 (BioGRID) [PMID 35696571]; TLR5 (IntAct/BioGRID) [PMID 28514442, 33961781].
SNX14 interacts with TLR9 (BioGRID) [PMID 33961781]; TMEM268 (BioGRID) [PMID 33961781]; TMEM63C (BioGRID) [PMID 33961781]; TRIM67 (BioGRID) [PMID 36215168]; TSPAN2 (IntAct/BioGRID) [PMID 28514442, 33961781]; TTYH1 (BioGRID) [PMID 33961781]; ZDHHC12 (BioGRID) [PMID 33961781]; ZNRF4 (IntAct/BioGRID) [PMID 28514442, 33961781].